Organism: Homo sapiens
Source: miEAA, miRTarBase mature

microRNAs (22):
- hsa-miR-129-5p
- hsa-miR-1323
- hsa-miR-138-5p
- hsa-miR-193b-3p
- hsa-miR-199a-5p
- hsa-miR-200c-5p
- hsa-miR-203a-3p
- hsa-miR-204-5p
- hsa-miR-224-5p
- hsa-miR-23a-3p
- hsa-miR-25-3p
- hsa-miR-26b-5p
- hsa-miR-30a-5p
- hsa-miR-30c-5p
- hsa-miR-34c-5p
- hsa-miR-371a-5p
- hsa-miR-421
- hsa-miR-544a
- hsa-miR-888-5p
- hsa-miR-9-3p
- hsa-miR-9-5p
- hsa-miR-92a-3p

microRNA set: CDH1
